Organism: Homo sapiens
Source: Enrichr library Rare Diseases AutoRIF Gene Lists
Set type: genes associated with a disease
Resource: https://amp.pharm.mssm.edu/geneshot/

Genes (105):
- MYD88 (MYD88 innate immune signal transduction adaptor)
- RPL22 (ribosomal protein L22)
- CD34 (CD34 molecule)
- CR1 (complement C3b/C4b receptor 1 (Knops blood group))
- MKI67 (marker of proliferation Ki-67)
- JAK2 (Janus kinase 2)
- CCR5 (C-C motif chemokine receptor 5)
- PGP (phosphoglycolate phosphatase)
- MPO (myeloperoxidase)
- CD40 (CD40 molecule)
- GAN (gigaxonin)
- IFNG (interferon gamma)
- NGF (nerve growth factor)
- DDX3X (DEAD-box helicase 3 X-linked)
- PTER (phosphotriesterase related)
- BCR (BCR activator of RhoGEF and GTPase)
- MICA (MHC class I polypeptide-related sequence A)
- PML (PML nuclear body scaffold)
- JAK3 (Janus kinase 3)
- CD58 (CD58 molecule)
- KIR3DL1 (killer cell immunoglobulin like receptor, three Ig domains and long cytoplasmic tail 1)
- KRAS (KRas proto-oncogene, GTPase)
- CD226 (CD226 molecule)
- LCK (LCK proto-oncogene, Src family tyrosine kinase)
- BCL2 (BCL2 apoptosis regulator)
- NOTO (notochord homeobox)
- NODAL (nodal growth differentiation factor)
- BCL2L1 (BCL2 like 1)
- VDR (vitamin D receptor)
- ITCH (itchy E3 ubiquitin protein ligase)
- SOCS3 (suppressor of cytokine signaling 3)
- BRAF (B-Raf proto-oncogene, serine/threonine kinase)
- CD2 (CD2 molecule)
- IL2 (interleukin 2)
- CD7 (CD7 molecule)
- AIRE (autoimmune regulator)
- TET2 (tet methylcytosine dioxygenase 2)
- HACE1 (HECT domain and ankyrin repeat containing E3 ubiquitin protein ligase 1)
- CR2 (complement C3d receptor 2)
- TIA1 (TIA1 cytotoxic granule associated RNA binding protein)
- CDA (cytidine deaminase)
- CASP3 (caspase 3)
- TNF (tumor necrosis factor)
- FASLG (Fas ligand)
- CDKN1B (cyclin dependent kinase inhibitor 1B)
- CASP8 (caspase 8)
- BID (BH3 interacting domain death agonist)
- GZMB (granzyme B)
- MCL1 (MCL1 apoptosis regulator, BCL2 family member)
- CCR4 (C-C motif chemokine receptor 4)
- IL15 (interleukin 15)
- CD52 (CD52 molecule)
- KLRD1 (killer cell lectin like receptor D1)
- CSK (C-terminal Src kinase)
- CD27 (CD27 molecule)
- KLRK1 (killer cell lectin like receptor K1)
- CD19 (CD19 molecule)
- TCL1A (TCL1 family AKT coactivator A)
- ID3 (inhibitor of DNA binding 3)
- CXCR1 (C-X-C motif chemokine receptor 1)
- FAS (Fas cell surface death receptor)
- CD6 (CD6 molecule)
- CRYBG1 (crystallin beta-gamma domain containing 1)
- NRM (nurim)
- CD22 (CD22 molecule)
- STAT1 (signal transducer and activator of transcription 1)
- BIRC5 (baculoviral IAP repeat containing 5)
- MYC (MYC proto-oncogene, bHLH transcription factor)
- C3 (complement C3)
- CCR7 (C-C motif chemokine receptor 7)
- CD79A (CD79a molecule)
- FOXO3 (forkhead box O3)
- CD86 (CD86 molecule)
- CD38 (CD38 molecule)
- SCT (secretin)
- ATG5 (autophagy related 5)
- SRC (SRC proto-oncogene, non-receptor tyrosine kinase)
- REN (renin)
- ABO (ABO, alpha 1-3-N-acetylgalactosaminyltransferase and alpha 1-3-galactosyltransferase)
- STAT5A (signal transducer and activator of transcription 5A)
- CD68 (CD68 molecule)
- CD28 (CD28 molecule)
- DNMT3A (DNA methyltransferase 3 alpha)
- PRDM1 (PR/SET domain 1)
- IL4 (interleukin 4)
- MDM2 (MDM2 proto-oncogene)
- CD14 (CD14 molecule)
- CIC (capicua transcriptional repressor)
- JAK1 (Janus kinase 1)
- CD33 (CD33 molecule)
- STAT5B (signal transducer and activator of transcription 5B)
- CDKN2A (cyclin dependent kinase inhibitor 2A)
- HLA-DRB1 (major histocompatibility complex, class II, DR beta 1)
- EFS (embryonal Fyn-associated substrate)
- IL10 (interleukin 10)
- RAG2 (recombination activating 2)
- CD4 (CD4 molecule)
- CD244 (CD244 molecule)
- CD5 (CD5 molecule)
- PNP (purine nucleoside phosphorylase)
- PAH (phenylalanine hydroxylase)
- STAT3 (signal transducer and activator of transcription 3)
- ALK (ALK receptor tyrosine kinase)
- CD79B (CD79b molecule)
- TP53 (tumor protein p53)

Gene set: Aggressive NK cell leukemia
